# pituitary adenoma 1

Organism: Danio rerio
Source: Alliance of Genome Resources disease annotations
Evidence codes: IEA electronic annotation

A pituitary adenoma characterized by different types of familial or sporadic pituitary adenomas that has material basis in heterozygous mutation in AIP on chromosome 11q13.2.

Associated genes (1):
- aip (AHR interacting HSP90 co-chaperone): implicated via orthology, IEA based on AIP (Hsa)

Identifier: DOID:0112009
Synonyms: AIP-RELATED DISORDERS; PITA1; pituitary adenoma 1, multiple types
Parent terms: is a pituitary adenoma
